# SM(d18:0/26:1(17Z))

Organism: Homo sapiens
Source: Harmonizome dataset HMDB Metabolites of Enzymes
Set type: metabolite
Association: protein-metabolite associations by manual literature curation
Measurement: association by literature curation

Genes (50):
- B3GALT5 (beta-1,3-galactosyltransferase 5)
- B3GAT1 (beta-1,3-glucuronyltransferase 1)
- B3GNT5 (UDP-GlcNAc:betaGal beta-1,3-N-acetylglucosaminyltransferase 5)
- CD1A (CD1a molecule)
- CD1B (CD1b molecule)
- CD1C (CD1c molecule)
- CD1D (CD1d molecule)
- CD1E (CD1e molecule)
- CPTP (ceramide-1-phosphate transfer protein)
- ENPP7 (ectonucleotide pyrophosphatase/phosphodiesterase 7)
- GBA2 (glucosylceramidase beta 2)
- GBGT1 (globoside alpha-1,3-N-acetylgalactosaminyltransferase 1 (FORS blood group))
- GLTP (glycolipid transfer protein)
- GLTPD2 (glycolipid transfer protein domain containing 2)
- GM2A (ganglioside GM2 activator)
- GPAA1 (glycosylphosphatidylinositol anchor attachment 1)
- LBP (lipopolysaccharide binding protein)
- NPC2 (NPC intracellular cholesterol transporter 2)
- PIGA (phosphatidylinositol glycan anchor biosynthesis class A)
- PIGB (phosphatidylinositol glycan anchor biosynthesis class B)
- PIGC (phosphatidylinositol glycan anchor biosynthesis class C)
- PIGF (phosphatidylinositol glycan anchor biosynthesis class F)
- PIGG (phosphatidylinositol glycan anchor biosynthesis class G (EMM blood group))
- PIGH (phosphatidylinositol glycan anchor biosynthesis class H)
- PIGK (phosphatidylinositol glycan anchor biosynthesis class K)
- PIGL (phosphatidylinositol glycan anchor biosynthesis class L)
- PIGM (phosphatidylinositol glycan anchor biosynthesis class M)
- PIGN (phosphatidylinositol glycan anchor biosynthesis class N)
- PIGO (phosphatidylinositol glycan anchor biosynthesis class O)
- PIGP (phosphatidylinositol glycan anchor biosynthesis class P)
- PIGQ (phosphatidylinositol glycan anchor biosynthesis class Q)
- PIGS (phosphatidylinositol glycan anchor biosynthesis class S)
- PIGT (phosphatidylinositol glycan anchor biosynthesis class T)
- PIGU (phosphatidylinositol glycan anchor biosynthesis class U)
- PIGV (phosphatidylinositol glycan anchor biosynthesis class V)
- PIGW (phosphatidylinositol glycan anchor biosynthesis class W)
- PIGX (phosphatidylinositol glycan anchor biosynthesis class X)
- PIGY (phosphatidylinositol glycan anchor biosynthesis class Y)
- PIGZ (phosphatidylinositol glycan anchor biosynthesis class Z (Gwada blood group))
- PLCD3 (phospholipase C delta 3)
- PLEKHA8 (pleckstrin homology domain containing A8)
- PLEKHA8P1 (pleckstrin homology domain containing A8 pseudogene 1)
- PSAP (prosaposin)
- SAMD8 (sterile alpha motif domain containing 8)
- SGMS1 (sphingomyelin synthase 1)
- SGMS2 (sphingomyelin synthase 2)
- SMPD1 (sphingomyelin phosphodiesterase 1)
- SMPD2 (sphingomyelin phosphodiesterase 2)
- SMPD3 (sphingomyelin phosphodiesterase 3)
- SMPD4 (sphingomyelin phosphodiesterase 4)

Link: http://www.hmdb.ca/metabolites/HMDB13461
